Organism: Danio rerio
Source: Alliance of Genome Resources disease annotations
Evidence codes: IEA electronic annotation

Associated genes (5):
- aqp1a.1 (aquaporin 1 (Colton blood group) a, tandem duplicate 1): marker via orthology, IEA based on AQP1 (Hsa)
- aqp1a.2 (aquaporin 1 (Colton blood group) a, tandem duplicate 2): marker via orthology, IEA based on AQP1 (Hsa)
- htr5aa (5-hydroxytryptamine receptor 5Aa): marker via orthology, IEA based on HTR5A (Hsa)
- htr5ab (5-hydroxytryptamine receptor 5Ab): marker via orthology, IEA based on HTR5A (Hsa)
- si:dkey-43k4.5 (si:dkey-43k4.5): marker via orthology, IEA based on KCNS1 (Hsa)

Further genes annotated to more specific terms (3):
bdnf, pparaa, pparab

Disease: intracranial hypertension
A brain disease that is characterized by high pressure inside the skull, the brain tissue and cerebrospinal fluid, has symptom headache, has symptom vomiting, has symptom altered mental status, has symptom papilledema.
Identifier: DOID:9428
Synonyms: elevated ICP (intracranial pressure); Elevated Intracranial Pressure; ICP (intracranial pressure) elevation; ICP (intracranial pressure) increase; intracranial pressure increase; raised intracranial pressure
Parent terms: is a brain disease
Child terms with annotated genes: hypertensive encephalopathy (3)
